# SREBP signaling pathway

Organism: Candidozyma auris
Source: Gene Ontology annotations
Aspect: biological process
Evidence codes: IEA electronic annotation

The series of molecular signals from the endoplasmic reticulum to the nucleus generated as a consequence of decreased levels of one or more sterols (and in some yeast, changes in oxygen levels) and which proceeds through activation of a sterol response element binding transcription factor (SREBP) to result in up-regulation of target gene transcription.

Genes annotated directly: acts upstream of or within, IEA (9):
- B9J08_001800
- B9J08_003732
- B9J08_005102
- B9J08_005009
- B9J08_003077
- B9J08_002749
- B9J08_002060
- B9J08_002736
- B9J08_000480

Identifier: GO:0032933
Synonyms: endoplasmic reticulum to nucleus sterol response pathway; endoplasmic reticulum-nuclear sterol response pathway; ER to nucleus sterol response pathway; ER-nuclear sterol response pathway; positive regulation of sterol regulatory element binding protein target gene transcription; positive regulation of sterol regulatory element binding protein target gene transcription involved in sterol depletion response
Parent terms: is a ER-nucleus signaling pathway; is a cellular response to sterol depletion
